Organism: Danio rerio
Source: Alliance of Genome Resources disease annotations
Evidence codes: IEA electronic annotation

Associated genes (1):
- pibf1 (progesterone immunomodulatory binding factor 1): implicated via orthology, IEA based on PIBF1 (Hsa), Pibf1 (Mmu)

Disease: Joubert syndrome 33
A Joubert syndrome that has material basis in homozygous or compound heterozygous mutation in the PIBF1 gene on chromosome 13q21.
Identifier: DOID:0080279
Synonyms: JBTS33; PIBF1-RELATED CONDITION
Parent terms: is a Joubert syndrome
